# histone acetyltransferase activity (h4-k5 specific)

Organism: Homo sapiens
Source: Harmonizome dataset GO Molecular Function Annotations 2015
Set type: molecular function

Catalysis of the reaction: acetyl-CoA + histone H4 L-lysine (position 5) = CoA + histone H4 N6-acetyl-L-lysine (position 5). (Gene Ontology, GO_0043995)

Genes (9):
HCFC1, KANSL1, KANSL2, KANSL3, KAT8, MCRS1, OGT, PHF20, WDR5

Link: http://amigo.geneontology.org/amigo/term/GO:0043995
